Organism: Homo sapiens
Source: Harmonizome dataset GO Biological Process Annotations 2015
Set type: biological process

Genes (209):
DPP4, ADA, MAPKAP1, GPAM, SOX2, IL4, VAV1, PAK2, CD59, HLA-DPB1, CD276, ZP3, LCK, FOXA1, AKT1, NODAL, IL36B, MAP3K7, GRAP2, MYO10, IL7, AP3D1, ZP4, IHH, ALOX15,
RNASE10, EGR3, CD247, NCK2, ICOS, HAS2, LYN, PDCD1, IL12B, SHH, SRC, PYCARD, ZBTB1, THY1, BCL10, FGG, CCL19, HSPH1, CD24, NOD2, DNAJA3, HLA-DRB1, IL15, MYB, WNT5A,
EFNB1, CCL5, SASH3, IL12A, CCL2, NCKAP1L, TESPA1, LGALS8, IL7R, CD80, GLI3, NCK1, TMIGD2, IL12RB1, GLI2, MAP3K14, TNFSF13B, STAT5A, MLST8, AIF1, PAK1, IL1B, CAV1, PTPRC, GRB2,
VTCN1, CARMIL2, CD74, PIEZO1, HLA-DMB, TGFBR2, VCAM1, SMAD7, PTPN6, FOXP3, CITED2, RAC1, XCL1, FOXA2, ZAP70, FGB, SIRPG, MALT1, TNFRSF14, CD86, CARD11, HLA-DQB1, BMP7, IL23A, SPTA1,
PIK3CA, HSPD1, STAT5B, CD5, CD55, ITGA6, HLA-DQA2, XBP1, IL36R, ANK3, HLA-DQB2, GATA3, VNN1, HLA-DPA1, GCNT2, TRAF2, JAK3, HES1, IL6ST, HHLA2, YES1, LILRB1, CDC42, CORO1A, CD4,
PDPK1, TNFSF9, RICTOR, IGF2, IL2RA, KIFAP3, IKZF1, IGFBP2, PIK3R1, TNFSF4, PRKCQ, PDCD1LG2, NKAP, BAD, DMTN, IL21, MTOR, IL2, HLA-DRB3, CD44, TNFSF11, CD83, CD1D, PODXL, BTLA,
PNP, CTLA4, PTPN11, DENND6A, CCL21, LGALS1, HLA-G, HLA-DRA, TBX18, FGA, SOCS5, CCR2, ITGAL, HLA-DRB4, FSTL3, CD28, TRAF6, L1CAM, TNF, ITPKB, TNFSF14, MAP3K8, CD3G, IL4R, ZBTB16,
CD274, SART1, SERPINF2, CD3D, CD47, ADK, AP3B1, BLM, CD46, HLX, RIPK2, PRKCZ, KIF26B, HLA-DRB5, PAK3, FYN, RARA, IGF1, IL18, CD3E, IL23R, FADD, TNFRSF13C, DHPS, IFNG,
HLA-E, WNT3A, CSK, EBI3, ADAM8, SYK, CXCL13, IL6, CX3CL1

Gene list: positive regulation of cell-cell adhesion
Any process that activates or increases the rate or extent of cell adhesion to another cell. (Gene Ontology, GO_0022409)
Link: http://amigo.geneontology.org/amigo/term/GO:0022409
